# Zic1 (zinc finger protein of the cerebellum 1)

Organism: Mus musculus
Source: RegNetwork

Targets (291):
1110036E04Rik, 1700039E22Rik, 1700101I11Rik, 2310030G06Rik, 4932441J04Rik, 6230400D17Rik, 6430562O15Rik, 9530027J09Rik, Aamp, Abca2, Abcb8, Acd, Ace, Adamts15, AF529169, AI314278, Alpk3, Ank1, Arc, Arhgap45, Arhgef19, Arhgef7, Arl5b, Asb7, Atoh1,
Auts2, Bag6, Bank1, Bcas3os2, Bdnf, Bscl2, Bub3, C1ra, Cachd1, Cacna1a, Calhm6, Cbx4, Cdc45, Cebpe, Cerox1, Cetn3, Cgref1, Chd3, Clu, Cntnap1, Coq5, Cpe, Ctbp2, Ctrl, Cul9,
Cygb, Cyyr1, Dctn3, Ddr1, Ddx3x, Dhrs3, Dhx30, Dkk3, Dlg3, Dlgap2, Dll4, Dlx1as, Dnajc14, Dnal1, Drd5, Dynlt3, Ebp, Eif4a2, Emc3, Enpp7, Ethe1, Fam117a, Fam221b, Fastkd5, Fat2,
Fbxl20, Fcho2, Fev, Fgf22, Fgf6, Fitm1, Foxl2, Gata6, Gemin4, Gfra2, Gli2, Gm16793, Gnl1, Gpsm3, Grin2d, Gripap1, Gse1, Gtf2ird1, Hmces, Hoxa7, Hoxb7, Hoxb8, Hpca, Hspb2, Igfbp6,
Ino80e, Irs2, Jade1, Kcnd2, Kcnv2, Kdm6a, Kif5a, Kmt2c, Krt17, Lef1, Lhx6, Lpl, Lrrtm1, Lypd5, Maea, Map4, Mid1ip1, Midn, Mir1191, Mir1195, Mir124-2hg, Mir1895, Mir1942, Mir1954, Mir28c,
Mir3085, Mir3087, Mir3473e, Mir3965, Mir3971, Mir466j, Mir5104, Mir5113, Mir599, Mir6339, Mir6362, Mir6395, Mir6413, Mir682, Mir695, Mir709, Mir873b, Mir9-3, Mira, mmu-miR-101b-3p, mmu-miR-101b-5p, mmu-miR-1198-3p, mmu-miR-1198-5p, mmu-miR-1843a-3p, mmu-miR-1843a-5p,
mmu-miR-1897-3p, mmu-miR-1897-5p, mmu-miR-1965, mmu-miR-26a-2-3p, mmu-miR-26a-5p, mmu-miR-3073b-3p, mmu-miR-3073b-5p, mmu-miR-3085-3p, mmu-miR-3085-5p, mmu-miR-3087-3p, mmu-miR-3087-5p, mmu-miR-374c-3p, mmu-miR-374c-5p, mmu-miR-378a-3p, mmu-miR-378a-5p, mmu-miR-5615-3p, mmu-miR-5615-5p, mmu-miR-5625-3p, mmu-miR-5625-5p, mmu-miR-872-3p, mmu-miR-872-5p, mmu-miR-875-3p, mmu-miR-875-5p, mmu-miR-9-3p, mmu-miR-9-5p,
Mnmip1, Mrm3, Musk, Mycl, Ndufa11, Negr1, Nelfb, Nell2, Nkrf, Nlgn2, Nlgn3, Nog, Ntn1, Ntn3, Ntn4, Odf2, Optc, Or51d1, Or51e1, P2rx1, P3h1, Pantr1, Paqr4, Pard3, Pbx2,
Pdgfa, Pdgfc, Pdzrn3, Pex6, Pigv, Plagl2, Plekha3, Plekhg4, Pold4, Polr2a, Polr3f, Polr3g, Pou2f2, Prdm11, Prdx5, Prmt1, Prss22, Psmb7, Psmc3ip, Psme1, Ptch1, Ptch2, Qser1, Rab21, Rap1gap,
Rcor2, Rel, Rgs11, Rgs9bp, Rho, Rnf123, Rusc1, Rybp, Sack1h, Samd12, Scrib, Septin11, Sgms1, Shh, Shmt2, Sin3a, Sipa1, Slc35e1, Slc39a5, Slc44a4, Slc6a2, Smad6, Smarcb1, Snora81, Snord2,
Sox13, Sp7, Spata24, Sstr2, Stum, Synj1, Syt17, Taf10, Tank, Tas1r2, Tbc1d24, Tbcb, Tcf20, Tcf7l2, Tcta, Thbs3, Thoc6, Thsd7b, Tmem190, Tmem200b, Tmem256, Tpd52l1, Trpv1, Tug1, Twist2,
Uap1, Ubox5, Unc5a, Usp21, Wbp1l, Wdr18, Wnt7b, Yrdc, Zbtb4, Zfp128, Zfp189, Zfp358, Zfp512b, Zfx, Zic2, Znrf3
